Organism: Drosophila melanogaster
Source: Alliance of Genome Resources disease annotations
Evidence codes: IEA electronic annotation

Associated genes (1):
- Khc (Kinesin heavy chain): implicated via orthology, IEA based on KIF5C (Hsa)

Disease: complex cortical dysplasia with other brain malformations 2
A complex cortical dysplasia with other brain malformations that has material basis in autosomal dominant inheritance of heterozygous mutation in the kinesin family member 5C (KIF5C) gene on chromosome 2q23.
Identifier: DOID:0090133
Synonyms: CDCBM2
Parent terms: is a autosomal dominant disease; is a complex cortical dysplasia with other brain malformations
